GO term: hydroxyisourate hydrolase activity
Species: Candida dubliniensis CD36
Database: Gene Ontology annotations
Description: Catalysis of the reaction: 5-hydroxyisourate + H2O = 5-hydroxy-2-oxo-4-ureido-2,5-dihydro-1H-imidazole-5-carboxylate + H+.
Identifier: GO:0033971
Parent terms: is a hydrolase activity, acting on carbon-nitrogen (but not peptide) bonds, in cyclic amides
Aspect: molecular function
Evidence codes: IEA electronic annotation

Genes annotated directly (1):
- CD36_22590 (uncharacterized protein): enables, IEA
